Organism: Homo sapiens
Source: miEAA, GO Annotations indirect mature

microRNAs (365):
hsa-miR-324-5p, hsa-miR-656-3p, hsa-miR-181c-5p, hsa-miR-1227-3p, hsa-miR-6874-3p, hsa-miR-128-3p, hsa-miR-92b-3p, hsa-miR-3190-3p, hsa-miR-140-3p, hsa-miR-4758-5p, hsa-miR-6871-5p, hsa-miR-627-3p, hsa-miR-579-3p, hsa-miR-190a-3p, hsa-miR-5582-5p, hsa-miR-95-3p, hsa-miR-4773, hsa-miR-23b-3p, hsa-miR-1253, hsa-miR-5581-3p, hsa-miR-580-3p, hsa-miR-93-5p, hsa-miR-664b-3p, hsa-miR-3941, hsa-miR-3942-5p,
hsa-miR-130b-3p, hsa-miR-3973, hsa-miR-944, hsa-miR-34a-5p, hsa-miR-181b-5p, hsa-miR-514b-3p, hsa-miR-4262, hsa-miR-361-5p, hsa-miR-3658, hsa-miR-503-5p, hsa-miR-6809-5p, hsa-miR-5695, hsa-miR-32-5p, hsa-miR-374a-5p, hsa-miR-302f, hsa-miR-6083, hsa-miR-4286, hsa-miR-27a-3p, hsa-miR-346, hsa-miR-193b-3p, hsa-miR-423-5p, hsa-miR-30a-5p, hsa-miR-4696, hsa-miR-8087, hsa-miR-6782-5p,
hsa-miR-4768-5p, hsa-miR-1278, hsa-miR-7107-5p, hsa-miR-4500, hsa-miR-6788-5p, hsa-miR-4726-3p, hsa-miR-6878-5p, hsa-miR-615-3p, hsa-miR-6826-5p, hsa-miR-27b-5p, hsa-miR-139-3p, hsa-miR-4760-5p, hsa-miR-4723-5p, hsa-miR-718, hsa-let-7a-5p, hsa-miR-3674, hsa-miR-584-5p, hsa-miR-642a-3p, hsa-miR-4533, hsa-miR-8065, hsa-miR-329-3p, hsa-miR-4487, hsa-miR-5703, hsa-miR-2467-5p, hsa-miR-3927-3p,
hsa-miR-20a-5p, hsa-miR-98-5p, hsa-miR-4680-3p, hsa-miR-423-3p, hsa-miR-16-5p, hsa-miR-3202, hsa-miR-4745-5p, hsa-miR-4252, hsa-miR-3619-5p, hsa-miR-6515-5p, hsa-miR-3179, hsa-miR-4705, hsa-miR-6867-5p, hsa-miR-4467, hsa-miR-26a-5p, hsa-miR-548am-3p, hsa-miR-6513-5p, hsa-miR-125b-2-3p, hsa-miR-448, hsa-miR-650, hsa-miR-149-5p, hsa-miR-6745, hsa-miR-3622a-5p, hsa-miR-6499-3p, hsa-miR-30c-1-3p,
hsa-miR-548c-3p, hsa-miR-570-3p, hsa-miR-556-3p, hsa-miR-646, hsa-miR-4438, hsa-miR-3612, hsa-miR-6856-5p, hsa-miR-6887-3p, hsa-miR-539-5p, hsa-miR-6831-5p, hsa-miR-218-5p, hsa-miR-5011-5p, hsa-miR-30b-5p, hsa-miR-1234-3p, hsa-miR-513a-3p, hsa-let-7f-5p, hsa-miR-628-5p, hsa-miR-4531, hsa-miR-27b-3p, hsa-miR-8485, hsa-miR-642b-3p, hsa-miR-548aa, hsa-let-7d-5p, hsa-miR-3659, hsa-miR-3681-3p,
hsa-miR-6790-5p, hsa-miR-6795-3p, hsa-miR-362-3p, hsa-miR-4753-5p, hsa-miR-24-3p, hsa-miR-4443, hsa-miR-1470, hsa-miR-20b-5p, hsa-miR-4436b-5p, hsa-miR-3160-3p, hsa-miR-21-5p, hsa-miR-8061, hsa-miR-183-3p, hsa-miR-194-5p, hsa-miR-455-3p, hsa-miR-4423-3p, hsa-miR-8055, hsa-miR-6758-5p, hsa-miR-4795-3p, hsa-miR-183-5p, hsa-miR-4481, hsa-miR-4658, hsa-miR-6789-5p, hsa-miR-4671-5p, hsa-miR-4457,
hsa-miR-8063, hsa-miR-4708-3p, hsa-miR-651-3p, hsa-miR-6730-3p, hsa-miR-215-5p, hsa-miR-5681b, hsa-miR-6759-5p, hsa-miR-548ap-3p, hsa-miR-3188, hsa-miR-4510, hsa-miR-5588-3p, hsa-miR-30c-5p, hsa-miR-4688, hsa-miR-122b-5p, hsa-miR-199b-5p, hsa-miR-1224-3p, hsa-miR-107, hsa-miR-5702, hsa-miR-30e-5p, hsa-miR-4717-5p, hsa-miR-3606-3p, hsa-miR-10b-5p, hsa-miR-6756-5p, hsa-miR-181a-5p, hsa-miR-6770-3p,
hsa-miR-6826-3p, hsa-miR-7157-5p, hsa-miR-126-5p, hsa-miR-758-5p, hsa-miR-181d-5p, hsa-miR-6793-5p, hsa-miR-15a-5p, hsa-miR-5698, hsa-miR-4294, hsa-miR-4794, hsa-miR-4789-5p, hsa-miR-6864-5p, hsa-miR-1827, hsa-miR-214-3p, hsa-miR-6824-5p, hsa-miR-877-3p, hsa-miR-4669, hsa-miR-450a-1-3p, hsa-miR-8085, hsa-miR-218-2-3p, hsa-miR-3667-3p, hsa-miR-138-2-3p, hsa-miR-186-5p, hsa-miR-7151-3p, hsa-miR-4742-5p,
hsa-miR-574-5p, hsa-miR-6747-5p, hsa-miR-3140-3p, hsa-miR-377-3p, hsa-miR-6504-3p, hsa-miR-148b-5p, hsa-miR-7-5p, hsa-miR-548ae-3p, hsa-miR-548aj-3p, hsa-miR-4732-5p, hsa-miR-17-5p, hsa-miR-15b-5p, hsa-miR-374b-3p, hsa-miR-4309, hsa-miR-520h, hsa-miR-3943, hsa-miR-6758-3p, hsa-miR-1293, hsa-miR-4682, hsa-miR-510-3p, hsa-miR-520g-3p, hsa-miR-155-5p, hsa-miR-548x-3p, hsa-miR-892b, hsa-miR-3147,
hsa-miR-7111-5p, hsa-miR-548at-5p, hsa-miR-30d-5p, hsa-miR-513b-3p, hsa-miR-1207-3p, hsa-miR-548v, hsa-miR-185-5p, hsa-let-7a-3p, hsa-miR-1271-5p, hsa-miR-30c-2-3p, hsa-miR-6731-5p, hsa-miR-513c-3p, hsa-miR-320a-3p, hsa-miR-135b-3p, hsa-miR-19b-3p, hsa-miR-199a-5p, hsa-miR-1289, hsa-miR-3667-5p, hsa-miR-3650, hsa-miR-7158-3p, hsa-miR-4451, hsa-miR-4437, hsa-miR-584-3p, hsa-miR-4278, hsa-miR-503-3p,
hsa-miR-3184-5p, hsa-miR-1258, hsa-miR-513b-5p, hsa-miR-4729, hsa-miR-4698, hsa-miR-4483, hsa-miR-3180-5p, hsa-miR-223-5p, hsa-miR-4469, hsa-miR-363-5p, hsa-miR-769-3p, hsa-miR-486-3p, hsa-let-7c-5p, hsa-miR-339-5p, hsa-miR-3135a, hsa-miR-4303, hsa-miR-6507-5p, hsa-miR-298, hsa-miR-519d-3p, hsa-miR-2115-5p, hsa-miR-6516-5p, hsa-miR-450b-3p, hsa-miR-26b-5p, hsa-miR-526b-5p, hsa-miR-4716-3p,
hsa-miR-4775, hsa-miR-6743-5p, hsa-miR-96-5p, hsa-let-7e-5p, hsa-miR-1238-5p, hsa-miR-3934-5p, hsa-miR-761, hsa-miR-5582-3p, hsa-miR-6838-5p, hsa-miR-4434, hsa-miR-548j-3p, hsa-miR-6832-5p, hsa-miR-6828-5p, hsa-miR-132-3p, hsa-miR-106b-5p, hsa-miR-3152-3p, hsa-miR-6077, hsa-miR-6749-3p, hsa-miR-514a-3p, hsa-miR-5692a, hsa-miR-92a-3p, hsa-miR-1206, hsa-miR-301a-3p, hsa-miR-625-5p, hsa-miR-6870-5p,
hsa-miR-4703-5p, hsa-miR-526b-3p, hsa-miR-375-3p, hsa-miR-603, hsa-miR-6792-3p, hsa-miR-103a-3p, hsa-miR-4458, hsa-miR-4255, hsa-miR-520a-5p, hsa-let-7g-5p, hsa-miR-4635, hsa-miR-4310, hsa-let-7i-5p, hsa-miR-142-3p, hsa-miR-664a-5p, hsa-miR-5196-5p, hsa-miR-203b-3p, hsa-miR-5589-5p, hsa-miR-424-5p, hsa-miR-6728-5p, hsa-miR-4789-3p, hsa-miR-3121-5p, hsa-miR-4674, hsa-miR-4747-5p, hsa-miR-497-5p,
hsa-miR-5089-5p, hsa-miR-4667-3p, hsa-miR-4425, hsa-miR-3922-5p, hsa-miR-212-3p, hsa-miR-203a-3p, hsa-miR-1197, hsa-miR-548aq-3p, hsa-miR-4516, hsa-miR-545-3p, hsa-miR-589-3p, hsa-miR-3198, hsa-miR-4762-3p, hsa-miR-1265, hsa-miR-6766-5p, hsa-miR-192-5p, hsa-miR-195-5p, hsa-let-7b-5p, hsa-miR-216a-3p, hsa-miR-525-5p, hsa-miR-6748-5p, hsa-miR-154-5p, hsa-miR-6794-5p, hsa-miR-196b-5p, hsa-miR-4455,
hsa-miR-4691-5p, hsa-miR-3657, hsa-miR-4524b-5p, hsa-miR-2392, hsa-miR-590-3p, hsa-miR-4277, hsa-miR-4524a-5p, hsa-miR-3665, hsa-miR-4256, hsa-miR-1277-5p, hsa-miR-6833-3p, hsa-miR-548t-3p, hsa-miR-548ah-3p, hsa-miR-558, hsa-miR-1252-5p

microRNA set: histone H3K36 methyltransferase activity (GO:0046975)
